Organism: Danio rerio
Source: Gene Ontology annotations
Aspect: biological process
Evidence codes: IBA biological aspect of ancestor

Genes annotated directly (2):
- stpg1 (sperm-tail PG-rich repeat containing 1): involved in, IBA
- stpg4 (sperm-tail PG-rich repeat containing 4): involved in, IBA

GO term: epigenetic programing of male pronucleus
The global programming of epigenetic modifications in the male pronucleus of the newly fertilized zygote. The most major change in the paternal genome is DNA demethylation, which takes place before the first cell division.
Identifier: GO:0044727
Synonyms: epigenetic reprograming of male pronucleus; epigenetic reprograming of paternal genome in zygote
Parent terms: is a epigenetic programming in the zygotic pronuclei
